Disease: neurooculocardiogenitourinary syndrome
Species: Homo sapiens
Database: Alliance of Genome Resources disease annotations
Description: A syndrome characterized by impaired growth and anomalies of the ocular, craniofacial, neurologic, cardiovascular, genitourinary, skeletal, and gastrointestinal systems that has material basis in heterozygous mutation in the WDR37 gene on chromosome 10p15.3.
Identifier: DOID:0111675
Synonyms: NOCGUS
Parent terms: is a autosomal dominant disease; is a syndrome
Evidence codes: IAGP association of genotype and phenotype; IEA electronic annotation

Associated genes (1):
- WDR37 (WD repeat domain 37): implicated, IAGP | implicated via orthology, IEA based on Wdr37 (Dme)
